cyclin-dependent protein serine/threonine kinase activator activity
Candida albicans SC5314, Gene Ontology annotations

Binds to and increases the activity of a cyclin-dependent protein serine/threonine kinase.

Identifier: GO:0061575
Parent terms: is a cyclin-dependent protein serine/threonine kinase regulator activity; is a protein serine/threonine kinase activator activity
Aspect: molecular function
Evidence codes: IBA biological aspect of ancestor; IEA electronic annotation

Genes annotated directly (6):
- CKS1 (cyclin-dependent protein kinase regulatory subunit): enables, IEA; IBA
- CAALFM_C101820CA (TFIIH complex kinase subunit): enables, IEA
- TFB3 (TFIIH/NER complex subunit): enables, IEA
- CLB2 (B-type cyclin): enables, IEA
- BUR2 (Bur2p): enables, IBA
- CAALFM_C104090CA (uncharacterized protein): enables, IEA; IBA
